# peptidyl-lysine oxidation (GO:0018057)

Organism: Mus musculus
Source: miEAA, GO Annotations indirect mature

microRNAs (35):
- mmu-miR-467f
- mmu-miR-717
- mmu-miR-297b-3p
- mmu-miR-329-3p
- mmu-miR-466d-3p
- mmu-miR-669m-3p
- mmu-miR-362-3p
- mmu-miR-5119
- mmu-miR-434-3p
- mmu-miR-712-5p
- mmu-miR-1298-5p
- mmu-miR-466b-3p
- mmu-miR-466m-3p
- mmu-miR-124-3p
- mmu-miR-1b-5p
- mmu-miR-466c-3p
- mmu-miR-3097-3p
- mmu-miR-466g
- mmu-miR-466f-3p
- mmu-miR-466a-3p
- mmu-miR-362-5p
- mmu-miR-1947-5p
- mmu-miR-453
- mmu-miR-3066-5p
- mmu-miR-467g
- mmu-miR-3071-5p
- mmu-miR-466n-3p
- mmu-miR-466p-3p
- mmu-miR-466e-3p
- mmu-miR-501-5p
- mmu-miR-674-5p
- mmu-miR-669f-3p
- mmu-miR-466i-3p
- mmu-miR-3473d
- mmu-miR-466o-3p
